Compound: ZOXAZOLAMINE
Species: Homo sapiens
Database: Probes & Drugs

Targets (6):
- THRB (thyroid hormone receptor beta): biochemical pActivity 4.0
- MAPT (microtubule associated protein tau): biochemical pActivity 4.53
- CYP1A2 (cytochrome P450 family 1 subfamily A member 2): biochemical pActivity 5.4
- ALOX15 (arachidonate 15-lipoxygenase): biochemical pActivity 5.1
- LMNA (lamin A/C): biochemical pActivity 5.2
- KCNN2 (potassium calcium-activated channel subfamily N member 2): activator, agonist
